Organism: Caenorhabditis elegans
Source: WormEnrichr library Coexpression Predicted GO Biological Process 2018
Set type: genes predicted for the term from their co-expression with genes already linked to it

Genes (151):
abi-1, act-2, air-1, aka-1, apx-1, ari-1.4, atx-3, bath-41, bath-42, C04B4.2, C17G10.1, C36A4.4, C47E12.2, cdc-25.1, cdc-48.1, cec-10, ced-2, cgh-1, cpb-3, cpg-1, cpna-3, cpsf-4, ctf-4, cup-5, cyb-2.1,
cyb-2.2, daf-18, daz-1, drsh-1, dscc-1, dvc-1, edc-3, eif-2A, eri-1, F52B5.2, fem-2, fem-3, fsn-1, gen-1, gla-3, gld-3, glp-1, gna-2, gon-14, gon-4, gpd-1, gpd-4, hop-1, hsr-9, hxk-1,
ifet-1, ima-1, ima-2, inx-14, inx-22, K12D12.5, kin-18, lag-1, lex-1, lin-54, marc-3, mcm-10, mdt-8, meg-1, meg-2, meg-3, meg-4, mei-1, mei-2, mel-26, mes-1, mes-4, mex-1, mex-5, mex-6,
mig-5, mom-2, mre-11, nasp-2, nfx-1, nish-1, nos-1, npp-22, nth-1, ntl-2.2, num-1, nxf-2, oma-2, ooc-3, orc-1, pak-2, pal-1, pash-1, patr-1, pgap-1, pgm-3, pie-1, pigv-1, plin-1, plk-1,
pos-1, ptr-2, puf-3, puf-5, puf-6, pup-2, pzf-1, rad-51, ran-1, rbg-3, rcor-1, rde-3, rfc-3, rnp-8, rpt-1, samp-1, sip-1, slx-1, snpc-1.2, spn-4, spr-2, sqv-5, sqv-7, srdf-3, sun-1,
sup-17, swah-1, szy-4, T12C9.7, tbc-2, tbg-1, tbp-1, tdc-1, tdpt-1, tsp-12, uba-1, ufd-3, ulp-1, usip-1, usp-46, usp28, vps-39, wee-1.3, zif-1, zipt-11, zipt-2.4, zipt-7.1, ZK973.1, ztf-8, zwl-1,
zyg-11

Set: protein localization to chromatin (GO:0071168)
